Disease: amelogenesis imperfecta type 1B
Species: Homo sapiens
Database: GenCC gene-disease validity submissions
Identifier: MONDO:0007092

Genes (1):
- ENAM (enamelin): strong (semidominant, Ambry Genetics); definitive (autosomal dominant, Ambry Genetics); strong (autosomal dominant, Labcorp Genetics (formerly Invitae)) PMID:12828988 PMID:15235027
